Organism: Bos taurus
Source: Gene Ontology annotations
Aspect: molecular function
Further genes annotated only to more specific terms: 613
Evidence codes: IEA electronic annotation; ISS sequence or structural similarity

Genes annotated directly (5):
- PYCARD (PYD and CARD domain containing): enables, IEA; ISS
- STAT5B (signal transducer and activator of transcription 5B): enables, IEA; ISS
- HSP90AB1 (heat shock protein 90 alpha family class B member 1): enables, ISS
- NSMCE1 (NSE1 homolog, SMC5-SMC6 complex component): enables, IEA; ISS
- STAT3 (signal transducer and activator of transcription 3): enables, ISS

Genes annotated directly: enables, IEA (165):
A0A3Q1LVV9 A0AAF6ZNZ9 ADD2 AHR AHRR AIFM1 ANO1 ANO2 ANO3 ANO4 ANO5 ANO6 ANO9 APOE ARNT ARNT2 ASCL1 ASCL2 ASCL3 ASCL4 ASCL5 ASMT ASMTL ATOH1 ATOH7
ATOH8 BHLHA15 BHLHA9 BHLHE22 BHLHE23 BHLHE40 BHLHE41 BMAL1 BMAL2 BTRC CCL11 CLOCK DSC2 E2F1 E2F2 E2F3 E2F4 E2F5 E2F6 EPAS1 FBXW11 FERD3L FIGLA GRM7 HAND1
HAND2 HELT HES1 HES2 HES3 HES4 HES5 HES6 HES7 HEY1 HEY2 HEYL HIF1A HIF3A HNF1A HPS4 ID1 ID2 ID3 ID4 IL10 LOC132344338 LOC132344461 LYL1 MAX
MEF2A MEF2B MEF2C MEF2D MESP1 MESP2 MGA MITF MLX MLXIP MLXIPL MNT MSC MSGN1 MXD1 MXD3 MXD4 MXI1 MYC MYCL MYCN MYF5 MYF6 MYOD1 MYOG
NARS1 NCOA1 NCOA2 NCOA3 NEUROD1 NEUROD2 NEUROD4 NEUROD6 NEUROG1 NEUROG2 NEUROG3 NHLH1 NHLH2 NPAS1 NPAS2 NPAS3 NPAS4 OLIG1 OLIG2 OLIG3 PEF1 POLR1C POLR1D POLR2C POLR2J
PPP3CB PTF1A RILP RILPL1 RILPL2 SCX SIM1 SIM2 SLC4A11 SOHLH2 SREBF1 SREBF2 SRF ST13 STRA8 TAL1 TAL2 TCF12 TCF15 TCF21 TCF23 TCF24 TCF3 TCF4 TCFL5
TFAP4 TFE3 TFEB TFEC THAP12 TWIST1 TWIST2 USF1 USF2 USF3 ZBED1 ZBED4 ZC3H11A ZMYM1 ZNF862

GO term: protein dimerization activity
The formation of a protein dimer, a macromolecular structure consists of two noncovalently associated identical or nonidentical subunits.
Identifier: GO:0046983
Parent terms: is a protein binding
Child terms with annotated genes: protein homodimerization activity (438); protein heterodimerization activity (251)
